Organism: Gallus gallus
Source: Gene Ontology annotations
Aspect: biological process
Evidence codes: IEA electronic annotation

Genes annotated directly (2):
- MDFIC (MyoD family inhibitor domain containing): involved in, IEA
- RSF1 (remodeling and spacing factor 1): involved in, IEA

GO term: positive regulation of viral transcription
Any process that activates or increases the frequency, rate or extent of viral transcription.
Identifier: GO:0050434
Synonyms: up regulation of viral transcription; up-regulation of viral transcription; upregulation of viral transcription
Parent terms: is a regulation of viral transcription; is a positive regulation of viral process
Regulates: positively regulates viral transcription
